Organism: Homo sapiens
Source: Harmonizome dataset PFOCR Pathway Figure Associations 2024
Set type: pathway
Association: protein-pathway associations extracted from figures in published literature
Measurement: association by literature curation

Genes (8):
- RIPK3 (receptor interacting serine/threonine kinase 3)
- MLKL (mixed lineage kinase domain like pseudokinase)
- TNF (tumor necrosis factor)
- RIPK1 (receptor interacting serine/threonine kinase 1)
- FADD (Fas associated via death domain)
- TRAF2 (TNF receptor associated factor 2)
- TAB2 (TGF-beta activated kinase 1 (MAP3K7) binding protein 2)
- TRADD (TNFRSF1A associated via death domain)

Gene list: PMC10928192__F2
TNF/TNFR1 signalling through complex II (Pathway Figure Optical Character Recognition, )
Study: PMC10928192
Link: https://pfocr.wikipathways.org/figures/PMC10928192__F2.html
